Organism: Gallus gallus
Source: Gene Ontology annotations
Aspect: biological process
Evidence codes: IBA biological aspect of ancestor

Genes annotated directly (3):
- GBX2 (gastrulation brain homeobox 2): involved in, IBA
- CHOX-7: involved in, IBA
- GBX1 (gastrulation brain homeobox 1): involved in, IBA

Further genes annotated to more specific terms (147):
- A0A8V0XME4
- A0A8V0YVX2
- A0A8V0YYC6
- AGRN (agrin)
- ANKRD27 (ankyrin repeat domain 27)
- APPL2 (adaptor protein, phosphotyrosine interacting with PH domain and leucine zipper 2)
- ASCL1 (achaete-scute family bHLH transcription factor 1)
- ATOH1 (atonal homolog 1 (Drosophila))
- B2M (beta-2-microglobulin)
- BHLHE40 (basic helix-loop-helix family member e40)
- BHLHE41 (basic helix-loop-helix family member e41)
- BIN1 (bridging integrator 1)
- BMPR2 (bone morphogenetic protein receptor type 2)
- CAPRIN2 (caprin family member 2)
- CBLN1 (cerebellin 1 precursor)
- CDH2 (cadherin 2)
- CHODL (chondrolectin)
- CLCF1 (cardiotrophin-like cytokine factor 1)
- CLSTN1 (calsyntenin 1)
- CLSTN3 (calsyntenin 3)
- CNTF (ciliary neurotrophic factor)
- CNTFR (ciliary neurotrophic factor receptor)
- CST7 (cystatin F)
- CTNNB1 (catenin beta 1)
- CUX2 (cut like homeobox 2)
- DAAM2 (dishevelled associated activator of morphogenesis 2)
- DBN1 (drebrin 1)
- DCT (dopachrome tautomerase)
- DIP2B (disco interacting protein 2 homolog B)
- DISC1 (disrupted in schizophrenia 1)
- DLG5 (discs large MAGUK scaffold protein 5)
- DSCAM (DS cell adhesion molecule)
- EFNA5 (ephrin A5)
- EPHA7 (EPH receptor A7)
- EPHB1 (EPH receptor B1)
- EPHB2 (EPH receptor B2)
- EPHB3 (EPH receptor B3)
- FBXW8 (F-box and WD repeat domain containing 8)
- FEZF1 (FEZ family zinc finger 1)
- FEZF2 (FEZ family zinc finger 2)
- FMR1 (Fragile X messenger ribonucleoprotein 1)
- FXR1 (FMR1 autosomal homolog 1)
- FZD3 (frizzled class receptor 3)
- GDPD2 (glycerophosphodiester phosphodiesterase domain containing 2)
- GHRL (ghrelin/obestatin prepropeptide)
- GOLGA4 (golgin A4)
- GORASP1 (golgi reassembly stacking protein 1)
- GPER1 (G protein-coupled estrogen receptor 1)
- GRID2 (glutamate ionotropic receptor delta type subunit 2)
- HES1 (hes family bHLH transcription factor 1)
- HES5B (hes family bHLH transcription factor 5B)
- HES6 (hes family bHLH transcription factor 6)
- HESC (hes family bHLH transcription factor 5C)
- HEY1 (hes related family bHLH transcription factor with YRPW motif 1)
- HEYL (hes related family bHLH transcription factor with YRPW motif like)
- HMGB2 (high mobility group box 2)
- HOOK3 (hook microtubule tethering protein 3)
- IGF1 (insulin like growth factor 1)
- IL1RAP (interleukin 1 receptor accessory protein)
- INFG (interferon gamma)
- ISLR (immunoglobulin superfamily containing leucine rich repeat)
- ISLR2 (immunoglobulin superfamily containing leucine rich repeat 2)
- JUP (junction plakoglobin)
- KDM1A (lysine demethylase 1A)
- KIF14 (kinesin family member 14)
- LHX2 (LIM homeobox 2)
- LOC101748577 (uncharacterized LOC101748577)
- LOC107051857 (translation initiation factor IF-2-like)
- LOC107054133 (uncharacterized LOC107054133)
- LOC121106448 (SLIT and NTRK like family member 2)
- LRP2 (LDL receptor related protein 2)
- LRP4 (LDL receptor related protein 4)
- MAP2 (microtubule associated protein 2)
- MAP3K13 (mitogen-activated protein kinase kinase kinase 13)
- MAP6 (microtubule associated protein 6)
- NAP1L1 (nucleosome assembly protein 1 like 1)
- NEURL1 (neuralized E3 ubiquitin protein ligase 1)
- NF2 (neurofibromin 2)
- NF2L (neurofibromin 2-like)
- NKX6-2 (NK6 homeobox 2)
- NOG (noggin)
- NOS1 (nitric oxide synthase 1)
- NOTCH1 (notch 1)
- NR1D1 (nuclear receptor subfamily 1 group D member 1)
- NTN1 (netrin 1)
- NTRK2 (neurotrophic receptor tyrosine kinase 2)
- NUMB (NUMB, endocytic adaptor protein)
- OBSL1 (obscurin like 1)
- PAFAH1B1 (platelet activating factor acetylhydrolase 1b regulatory subunit 1)
- PCM1 (pericentriolar material 1)
- PLAG1 (PLAG1 zinc finger)
- PLXNB2 (plexin B2)
- PLXNB3 (plexin B3)
- PLXND1 (plexin D1)
- POU4F2 (POU class 4 homeobox 2)
- PRKCH (protein kinase C eta)
- PRKCI (protein kinase C iota)
- PRTG (protogenin)
- PRUNE1 (prune exopolyphosphatase 1)
- PTPN13 (protein tyrosine phosphatase, non-receptor type 13)
- PTPRS (protein tyrosine phosphatase, receptor type S)
- QKI (QKI, KH domain containing RNA binding)
- RAB21 (RAB21, member RAS oncogene family)
- RAPGEF2 (Rap guanine nucleotide exchange factor 2)
- RASSF10 (Ras association domain family member 10)
- RELN (reelin)
- RLIM (ring finger protein, LIM domain interacting)
- RNF10 (ring finger protein 10)
- ROBO1 (roundabout guidance receptor 1)
- SEMA3G (semaphorin 3G)
- SEMA4D (semaphorin 4D)
- SEMA7A (semaphorin 7A)
- SERPINF1 (serpin family F member 1)
- SIRT2 (sirtuin 2)
- SLIT2 (slit guidance ligand 2)
- SLITRK1 (SLIT and NTRK like family member 1)
- SLITRK4 (SLIT and NTRK like family member 4)
- SLITRK5 (SLIT and NTRK like family member 5)
- SLITRK6 (SLIT and NTRK like family member 6)
- SMAD6 (SMAD family member 6)
- SORL1 (sortilin related receptor 1)
- SOX10 (SRY-box 10)
- SOX11 (SRY-box 11)
- SOX8 (SRY-box 8)
- SRPX2 (sushi repeat containing protein, X2)
- SS18L1 (SS18L1, nBAF chromatin remodeling complex subunit)
- SYT4 (synaptotagmin 4)
- TENM4 (teneurin transmembrane protein 4)
- TGFB1 (transforming growth factor beta 1)
- TGM2 (transglutaminase 2)
- THY1 (Thy-1 cell surface antigen)
- TNFRSF1B (TNF receptor superfamily member 1B)
- TNFRSF21 (TNF receptor superfamily member 21)
- TRIM32 (tripartite motif containing 32)
- TRPV2 (transient receptor potential cation channel subfamily V member 2)
- TWF2 (twinfilin actin binding protein 2)
- ULK1 (unc-51 like autophagy activating kinase 1)
- ULK2 (unc-51 like autophagy activating kinase 2)
- VIM (vimentin)
- VSTM5 (V-set and transmembrane domain containing 5)
- WNT2 (Wnt family member 2)
- WNT2B (Wnt family member 2B)
- YTHDF2 (YTH domain family, member 2)
- ZFYVE27 (zinc finger FYVE-type containing 27)
- ZNF335 (zinc finger protein 335)
- ZNF365 (zinc finger protein 365)
- ZPR1 (ZPR1 zinc finger)

GO term: regulation of nervous system development
Any process that modulates the frequency, rate or extent of nervous system development, the origin and formation of nervous tissue.
Identifier: GO:0051960
Parent terms: is a regulation of multicellular organismal development
Regulates: regulates nervous system development
Child terms with annotated genes: regulation of myelination (12); regulation of neurogenesis (118); negative regulation of nervous system development (33); positive regulation of nervous system development (87)
